oculocutaneous albinism type II
Mus musculus, Alliance of Genome Resources disease annotations

An oculocutaneous albinism that has material basis in an autosomal recessive mutation of the OCA2 gene on chromosome 15q12-q13.

Identifier: DOID:0070096
Synonyms: albinism 2; albinism II; Albinoidism; OCA2; OCA2-RELATED CONDITION; oculocutaneous albinism type 2
Parent terms: is a Nonsyndromic Oculocutaneous Albinism
Evidence codes: IEA electronic annotation

Associated genes (2):
- Mc1r (melanocortin 1 receptor): implicated via orthology, IEA based on MC1R (Hsa)
- Oca2 (oculocutaneous albinism II): implicated via orthology, IEA based on OCA2 (Hsa)
